MP_EMBRYONIC_EXTRAEMBRYONIC_BOUNDARY_CONSTRICTION
Mus musculus, MSigDB 2026.2.Mm, Mammalian Phenotype Ontology

an invagination or pinching in the visceral endoderm that is centered at the boundary between embryonic and extra-embryonic regions of the developing embryo, often resulting in physical separation of embryonic and extraembryonic ectoderm

Exact source: MP:0012135

Members (15):
- Apc (APC, WNT signaling pathway regulator)
- Foxa2 (forkhead box A2)
- Foxh1 (forkhead box H1)
- Gdf3 (growth differentiation factor 3)
- Hira (histone cell cycle regulator)
- Htt (huntingtin)
- Ldb1 (LIM domain binding 1)
- Lhx1 (LIM homeobox protein 1)
- Nodal (nodal growth differentiation factor)
- Otx2 (orthodenticle homeobox 2)
- Plpp3 (phospholipid phosphatase 3)
- Rac1 (Rac family small GTPase 1)
- Strip1 (striatin interacting protein 1)
- Tln1 (talin 1)
- Yap1 (yes-associated protein 1)
